Organism: Rattus norvegicus
Source: Gene Ontology annotations
Aspect: biological process
Evidence codes: ISO sequence orthology

Genes annotated directly (2):
- Mir1a-1 (microRNA 1a-1): involved in, ISO
- Mir1 (microRNA 1): involved in, ISO

GO term: reversible differentiation
A phenotypic switching process where a cell reversibly differentiates and dedifferentiates from one cell type into another.
Identifier: GO:0090677
Parent terms: is a phenotypic switching
